alpha,alpha-trehalose-phosphate synthase (UDP-forming) activity
Schizosaccharomyces pombe, Gene Ontology annotations

Catalysis of the reaction: UDP-glucose + D-glucose-6-phosphate = UDP + alpha,alpha-trehalose-6-phosphate.

Identifier: GO:0003825
Synonyms: transglucosylase activity; trehalose 6-phosphate synthase activity; trehalose 6-phosphate synthetase activity; trehalose-phosphate synthase activity; trehalose-phosphate synthetase activity; trehalosephosphate-UDP glucosyl transferase activity
Parent terms: is a UDP-glucosyltransferase activity
Aspect: molecular function
Evidence codes: IBA biological aspect of ancestor; IEA electronic annotation; IMP mutant phenotype; ISS sequence or structural similarity; NAS non-traceable author statement

Genes annotated directly (3):
- SPOM_SPAC22F8.05 (alpha,alpha-trehalose-phosphate synthase): enables, IEA
- tps1 (alpha,alpha-trehalose-phosphate synthase (UDP-forming)): enables, IMP PMID:10223994; IMP PMID:8021171; IEA; ISS; 1 more
- tps3 (alpha,alpha-trehalose-phosphate synthase): enables, IEA

Complexes and other annotated entities (1):
- Trehalose-6-phosphate synthase/phosphatase complex: enables, NAS PMID:12153582
